Organism: Xenopus tropicalis
Source: Gene Ontology annotations
Aspect: biological process
Evidence codes: IBA biological aspect of ancestor; IEA electronic annotation

Genes annotated directly (3):
- acer3 (alkaline ceramidase 3): acts upstream of or within, IEA
- acer2 (alkaline ceramidase 2): acts upstream of or within, IEA | involved in, IBA
- acer1 (alkaline ceramidase 1): acts upstream of or within, IEA | involved in, IBA

Genes annotated directly: involved in, IBA (7):
agk, asah2, sphk1, sphk2, sptlc1, sptlc2, sptlc3

GO term: sphingosine biosynthetic process
The chemical reactions and pathways resulting in the formation of sphingosine (sphing-4-enine), trans-D-erytho-2-amino-octadec-4-ene-1,3-diol, a long chain amino diol sphingoid base that occurs in most sphingolipids in animal tissues.
Identifier: GO:0046512
Synonyms: sphingosine anabolism; sphingosine biosynthesis; sphingosine formation; sphingosine synthesis
Parent terms: is a sphingosine metabolic process; is a diol biosynthetic process; is a sphingoid biosynthetic process
